# leukoencephalopathy with vanishing white matter 1

Organism: Xenopus tropicalis
Source: Alliance of Genome Resources disease annotations
Evidence codes: IEA electronic annotation

A leukoencephalopathy with vanishing white matter that has material basis in homozygous or compound heterozygous mutation in the EIF2B1 gene on chromosome 12q24.

Associated genes (1):
- eif2b1 (eukaryotic translation initiation factor 2B subunit alpha): implicated via orthology, IEA based on EIF2B1 (Hsa)

Identifier: DOID:0070374
Synonyms: EIF2B1-RELATED CONDITION; VWM1
Parent terms: is a leukoencephalopathy with vanishing white matter
